Ganglioside GT2 (d18:0/16:0)
Homo sapiens, Harmonizome dataset HMDB Metabolites of Enzymes

Link: http://www.hmdb.ca/metabolites/HMDB12024
Set type: metabolite
Association: protein-metabolite associations by manual literature curation
Measurement: association by literature curation

Genes (39):
- CD1A (CD1a molecule)
- PIGM (phosphatidylinositol glycan anchor biosynthesis class M)
- PIGB (phosphatidylinositol glycan anchor biosynthesis class B)
- PIGL (phosphatidylinositol glycan anchor biosynthesis class L)
- PIGC (phosphatidylinositol glycan anchor biosynthesis class C)
- NPC2 (NPC intracellular cholesterol transporter 2)
- PIGQ (phosphatidylinositol glycan anchor biosynthesis class Q)
- PIGN (phosphatidylinositol glycan anchor biosynthesis class N)
- PIGX (phosphatidylinositol glycan anchor biosynthesis class X)
- GLTPD2 (glycolipid transfer protein domain containing 2)
- GM2A (ganglioside GM2 activator)
- PIGS (phosphatidylinositol glycan anchor biosynthesis class S)
- CD1D (CD1d molecule)
- PLEKHA8 (pleckstrin homology domain containing A8)
- PIGP (phosphatidylinositol glycan anchor biosynthesis class P)
- B3GNT5 (UDP-GlcNAc:betaGal beta-1,3-N-acetylglucosaminyltransferase 5)
- PIGY (phosphatidylinositol glycan anchor biosynthesis class Y)
- PIGU (phosphatidylinositol glycan anchor biosynthesis class U)
- PLEKHA8P1 (pleckstrin homology domain containing A8 pseudogene 1)
- GLTP (glycolipid transfer protein)
- PIGW (phosphatidylinositol glycan anchor biosynthesis class W)
- PIGO (phosphatidylinositol glycan anchor biosynthesis class O)
- PIGT (phosphatidylinositol glycan anchor biosynthesis class T)
- CD1C (CD1c molecule)
- PIGV (phosphatidylinositol glycan anchor biosynthesis class V)
- GBA2 (glucosylceramidase beta 2)
- PIGG (phosphatidylinositol glycan anchor biosynthesis class G (EMM blood group))
- PIGF (phosphatidylinositol glycan anchor biosynthesis class F)
- B3GALT5 (beta-1,3-galactosyltransferase 5)
- PIGK (phosphatidylinositol glycan anchor biosynthesis class K)
- CD1B (CD1b molecule)
- LBP (lipopolysaccharide binding protein)
- PIGA (phosphatidylinositol glycan anchor biosynthesis class A)
- PIGH (phosphatidylinositol glycan anchor biosynthesis class H)
- GPAA1 (glycosylphosphatidylinositol anchor attachment 1)
- GBGT1 (globoside alpha-1,3-N-acetylgalactosaminyltransferase 1 (FORS blood group))
- PIGZ (phosphatidylinositol glycan anchor biosynthesis class Z (Gwada blood group))
- CPTP (ceramide-1-phosphate transfer protein)
- CD1E (CD1e molecule)
